Transcription factor: ZNF707 (zinc finger protein 707)
Species: Homo sapiens
Database: ChEA3 tissue library, pancreas
Content: genes co-expressed with the factor in samples of this tissue

Co-expressed genes (300):
DHX34 SLC12A9 KMT2B ANKMY1 FBXL6 DDX51 GLI4 LIME1 TRIM11 AC093838.4 PRKD2 ADCK5 BRAT1 KIFC2 ZNF276 CAPN10 PROSER3 MROH1 UBALD1 TONSL LRRC14 ANAPC2 UCKL1 JRK CLASRP
NFATC2IP HGS E4F1 WDR90 PNKP SIRT7 D2HGDH IRF3 MIGA2 TSNARE1 ZNF335 DGAT1 C1orf159 RABEP2 ZGPAT CACTIN RHBDF2 CCDC142 VPS9D1 CAPN15 ZMIZ2 HSF1 PPP1R16A ZNF526 BRF1
DUS1L RHOT2 RDH13 BICRA DCAF15 ANKS3 CPSF1 TRMT1 AP5Z1 GRK2 CENPT MTG2 RRN3P3 ZFTRAF1 SLC26A6 REXO1 ZNF500 SPDYE3 TEPSIN KLHDC4 RTEL1 RAB40C PIDD1 TMEM44 INTS11
CCHCR1 ARFGAP1 GTF2IRD1 KMT5C SLC8B1 DTX2P1 STK25 KRI1 CCDC9 XAB2 ANKRD11 FAAP100 CIAO3 FCSK NAPRT HDAC10 OGFR KAT2A ZDHHC8 TBC1D17 POLM SPDYE10 TRPM4 RTEL1-TNFRSF6B ZNF517
MTA1 SLC27A1 RP11-274B21.3 SHARPIN EML3 CDC37 TAF1C SYMPK PPP1R12C ELMO3 SPATA20 TRABD FHOD1 DENND3 ARHGEF1 DGKQ MAP2K7 GSDMD KCNN4 SCRIB DIS3L2 RNF31 TMEM259 ARHGAP27 PHKG2
KCNK6 ARRDC1 PNPLA2 ZNF205 CEP131 MED15 SNAPC4 NDOR1 DENND6B SPIRE2 GATD1 ATAD3B CLCN2 TAFAZZIN SH2D3A UNKL MRI1 LCAT CCDC57 ANKRD13D MLKL SULT1A3 FBXL18 ATG4B CLCN7
HSH2D TBC1D10B TSC2 NRBP2 SAMD10 ENGASE ZNF316 PRR12 SSH3 MNT CDK10 PTK6 PLEKHH3 AGAP4 PLEKHM1P1 ALDH16A1 SH2B1 APBA3 CNKSR1 CC2D1A FCHSD1 RNF207 TRMT2A WASH6P ZNF213
RECQL5 ATG2A CSNK1G2 RP11-252A24.2 TRAPPC14 RHPN1 MED25 GGA1 AGAP5 TELO2 PACS2 AFG3L1P IGHMBP2 IDUA ABHD17A TRPV1 FBXL8 SELENOO LZTS2 GET4 STK11 MICALL2 AXIN1 SIM2 ZBTB7A
PRKRIP1 ATP13A1 ABCC10 FBXO46 CDK18 SDHAP1 ZNF444 GIGYF1 GFUS STK11IP LRFN4 WASH7P DENND4B NEK8 MAPK8IP3 SPPL2B LY6G5B TNK2 NUP62 STX4 PRR5 CEP170B EHMT1 FZR1 GDPD3
MAP3K11 DNASE1 MSH5 EME2 PCED1A CICP14 PLEKHN1 XRCC3 AGAP3 RHBDF1 FBF1 BICDL2 INO80B TMEM86B RFX1 TMC4 POLRMT PLD2 DOCK6 INPP5E PLA2G4B FLYWCH1 NPEPL1 MAU2 EHMT2
RP4-583P15.15 TRIP10 SLC38A7 LLGL2 CLK2 FAM156B SLX1A NFKB2 LIPE KLHL17 PMS2P3 TMC6 AC145212.2 CTDSP1 LRSAM1 WASH2P CDK5RAP3 MZF1 STAG3L3 PILRB PABPC1L SBNO2 DTX2 TRMT61A AC009237.8
SLC23A3 SF3A2 SIN3B ZNF692 SHROOM1 SPSB3 TCIRG1 SMG9 EGFL8 AC141586.5 SH3GL1P3 ARFRP1 ERN2 TECPR1 ZNF785 SPRN PRICKLE3 FASTK EHBP1L1 GDPD5 RFNG DNAH1 ZBTB48 TRAF2 TNRC18
